Organism: Homo sapiens
Source: KEA3, mentha library
Content: binding partners from mentha

Interacting proteins (24):
BRINP1, RPS10, TRIM11, NSA2, NTHL1, YWHAB, CSNK1E, ELAC2, DDB1, HSP90AA1, APP, FBXL6, LPIN3, HSP90AB1, GCH1, KIAA2013, RUVBL1, PRKAA1, H3-3B, GARRE1, YWHAH, SAFB2, RUVBL2, YWHAQ

Kinase: CAMKK1 (calcium/calmodulin dependent protein kinase kinase 1)
